ETHE1 (Homo sapiens): relations recorded in MSigDB transcription factor motif sets

ETHE1 has its expression controlled by FOXD1; GTF2A1; GTF2A2; PAX2; SP1.